Transcription factor: DPF1 (double PHD fingers 1)
Species: Homo sapiens
Database: ChEA3 tissue library, adipose
Content: genes co-expressed with the factor in samples of this tissue

Co-expressed genes (300):
SHISA7, PIPSL, TIPIN, ABC13-48559800H2.1, RP1-159M24.1, RP11-244J10.1, RPL14P3, DPY19L1P2, RPL37P23, CTC-338M12.13, RP11-176H8.3, RP11-386M24.4, RLIMP2, FTH1P20, EFHC2, A2ML1, CHST6, RP11-402K9.1, PPDPFL, NEURL1, TNRC18P1, HFM1, AC006014.8, CFHR1, TMEM17,
HEY2, RP11-475C16.1, HSP90AB3P, ATXN7L2, RP11-73B2.6, KLHL4, POLR2J4, NRBF2P3, CYP4F11, BATF2, TTC39A, NEDD8-MDP1, CEACAM3, DMC1, RABEPK, TMEM186, ASTE1, EEF1A1P6, TIMM8A, GS1-114I9.3, TRIML2, ZNF71, RP11-452N17.1, ZFP2, PTGDR,
CHRNA7, CRACR2A, GCOM1, RPS23P8, TUBB2BP1, CH507-9B2.9, AC093616.4, ZNF792, MACROD2, ARG2, DUOX1, EEF1AKMT3, RP13-104F24.3, TIFA, HERC2P4, ALKBH2, TRMT6, RGPD8, TPM3P9, PHETA1, SIX3, CRADD, ANAPC10, TOR4A, FAM149A,
PGF, ZNF566, ZNF253, CDCA3, FN3K, ADCY10P1, LA16C-306E5.2, RASSF9, RBM38, CMC1, TMTC4, LCMT1, NPM1P14, CMTM7, CARD16, DPPA4, TESPA1, TBC1D10C, MCM8, NME7, SFXN2, RNASEK-C17orf49, THEM4, LINC02210, CLDN18,
GALE, LL22NC03-80A10.6, ZFP30, BCORL1, FAM53C, ZNF419, CHST15, ZCCHC9, PPOX, HES7, RAB11FIP4, RPL36A-HNRNPH2, SFMBT2, CDK8, RPS7P4, DCAF12, RYR3, ZNF444, ZNF561, SPATA6, MAD1L1, AVEN, CEP89, HCST, HS3ST1,
SLC4A1, VCF1, WDR20, POLR1F, RP11-507K12.1, AC004386.4, ZNF382, RP11-154D6.2, ZCCHC8, SHQ1, GOLPH3L, NAA35, TM2D1, PEX3, TMEM38B, KAT14, CDK5RAP1, RHBDD1, POMT2, DNAJC18, SETDB2, SIRT5, PPM1F, NABP2, SLC49A4,
INTS10, TAF12, DNM1, TRIM25, CRNKL1, POLR2H, CCDC152, C17orf58, CBL, SLITRK2, MCOLN3, NFXL1, ING1, BMPR1A, YJU2B, STARD10, HNRNPUL2-BSCL2, ZNF345, ZNF44, H3C8, ANAPC11, ATAD3C, GCA, HECTD2, YTHDF1,
ZNF430, SPRING1, SLC45A4, TMEM203, CDC23, USP16, ANKEF1, ZNF844, MLYCD, ZNF766, ANKMY2, TBC1D5, CERS5, AP5B1, EPM2A, ZNF385D, CYTH2, MICU3, CHD8, SLC12A9, TGFBRAP1, FAUP1, CCDC9, LMLN, PCDHGA12,
NFATC2IP, NUGGC, NUP62, KNOP1, MTMR9, ZC3H18, RP11-111M22.2, SLC35H1, RP11-705C15.2, NOL11, LACTB, COA8, KIFBP, TBXAS1, PAAF1, TAPBPL, TRIM14, C1QTNF6, UNKL, SNX11, GFRA1, PRKRIP1, GABPB1, NEMF, ZNF318,
LRRC37A16P, TRAF3, UBR2, RUBCN, SPIRE1, RGMA, ANGEL1, IPO11, HFE, CH17-5A7.1, CTCF, TBL1X, LGALSL, CARD10, SNX12, H2BC6, RLF, DDX19A, H2AX, VPS36, UEVLD, EXOC2, RAB11FIP1P1, ABCF3, SLC37A4,
CEP250, UBALD2, MMRN1, WBP1L, FADD, MTMR3, MYO10, DPP9, EMILIN2, MARK2, ZFY, IFT122, RNF144B, CPEB2, RET, CTC1, FGF23, NRGN, CBFB, NPRL3, CLCN6, MTIF2, USP30, RBBP7, CXXC1,
SLC25A37, NOP56, PIK3R4, CLPP, FDX1, SLC35D1, C12orf57, MLLT3, NOL8, EEIG2, ZNF740, SNRPB2, LIMK1, NDFIP2, RGS16, FBXW2, SEC11A, SCLY, ACOT9, NEDD4L, PDLIM5, VDAC1, THADA, SLC17A5, SFT2D1
